Phenotype: abnormal hindgut morphology
Species: Xenopus tropicalis
Database: Xenbase phenotype annotations
Description: Any unspecified morphological anomaly of the hindgut, such as, for example, abnormal shape or colour.
Identifier: XPO:0102367
Synonyms: abnormal morphology of hindgut

Genes whose perturbation gives this phenotype (1):
- zmym2 (zinc finger MYM-type containing 2): morpholino injection PMID:32891193
